Organism: Mus musculus
Source: Mouse Genome Informatics, Mammalian Phenotype annotations of single-gene genotypes

Genes whose perturbation gives this phenotype (2):
- Foxc2 (forkhead box C2): Foxc2<tm1Miu>/Foxc2<+> PMID:12719382
- Zeb1 (zinc finger E-box binding homeobox 1): Zeb1<tm1Yhi>/Zeb1<tm1Yhi> PMID:18436818

Phenotype: cornea abrasion
scraping away or denuding of the corneal surface
Identifier: MP:0004105
Synonyms: corneal abrasion; tunica cornea abrasion
Parent terms: is a abnormal cornea morphology
